Gene group: Mannosyl-glycoprotein n-acetylglucosaminyltransferases (MGAT)
Species: Drosophila melanogaster
Database: FlyBase gene groups
Identifier: FBgg0001315
Parent terms: subgroup of N-acetylglucosaminyltransferases (GLCNACT)

Members (5):
- Mgat4a (alpha-1,3-mannosyl-glycoprotein 4-beta-N-acetylglucosaminyltransferase a)
- Mgat1 (Mannosyl (alpha-1,3-)-glycoprotein beta-1,2-N-acetylglucosaminyltransferase)
- Mgat4b (alpha-1,3-mannosyl-glycoprotein 4-beta-N-acetylglucosaminyltransferase b)
- Mgat3 (beta-1,4-mannosyl-glycoprotein 4-beta-N-acetylglucosaminyltransferase)
- Mgat2 (Mannosyl (alpha-1,6-)-glycoprotein beta-1,2-N-acetylglucosaminyltransferase)
